Organism: Caenorhabditis elegans
Source: Alliance of Genome Resources disease annotations
Evidence codes: IEA electronic annotation

Associated genes (2):
- dbl-1 (Protein dbl-1): marker via orthology, IEA based on Bmp4 (Rno)
- egl-15 (Myoblast growth factor receptor egl-15;receptor protein-tyrosine kinase): marker via orthology, IEA based on Fgfr2 (Rno)

Further genes annotated to more specific terms (18):
Y56A3A.22, tra-1, grd-11, grd-2, che-3, ref-2, ztf-14, grd-1, hog-1, wrt-4, F35G2.1, hmp-1, T10H10.2, kpc-1, F47B7.2, dop-1, wrt-7, osm-1

Disease: tracheal disease
Diseases involving the TRACHEA.
Identifier: DOID:3225
Synonyms: tracheal diseases; tracheal disorder
Parent terms: is a respiratory system disease; is a upper respiratory tract disease
Child terms with annotated genes: tracheal stenosis (2); Tracheoesophageal Fistula (16)
